Caldanaerobacter subterraneus subsp. tengcongensis MB4: curated Gene Ontology annotations
Source: UniProt-GOA
Evidence codes: EXP inferred from experiment; IDA direct assay; IMP mutant phenotype; IPI physical interaction; ISS sequence or structural similarity

DNA synthesis involved in DNA repair (biological process, GO:0000731)
- dinB (DNA polymerase IV): involved in, IDA PMID:37683741

DNA topological change (biological process, GO:0006265)
- rgy (Reverse gyrase): involved in, IDA PMID:21318561

DNA-templated DNA replication (biological process, GO:0006261)
- dinB: involved in, IDA PMID:37683741

error-prone translesion synthesis (biological process, GO:0042276)
- dinB: involved in, IDA PMID:37683741

glycerol metabolic process (biological process, GO:0006071)
- glpK (Glycerol kinase): involved in, ISS

cytoplasm (cellular component, GO:0005737)
- dinB: located in, ISS
- leuA2 (2-isopropylmalate synthase 2): located in, ISS
- leuA1 (2-isopropylmalate synthase 1): located in, ISS

2-isopropylmalate synthase activity (molecular function, GO:0003852)
- leuA2: enables, ISS
- leuA1: enables, ISS

3'-5'-DNA exonuclease activity (molecular function, GO:0008296)
- dinB: NOT enables, ISS

ATP hydrolysis activity (molecular function, GO:0016887)
- rgy: enables, EXP PMID:21318561

DNA polymerase activity (molecular function, GO:0034061)
- dinB: enables, EXP PMID:37683741

DNA-directed DNA polymerase activity (molecular function, GO:0003887)
- dinB: enables, IDA PMID:37683741

L-histidine:2-oxoglutarate transaminase activity (molecular function, GO:0008110)
- hisC (Histidinol-phosphate aminotransferase): enables, IDA PMID:22569339

double-stranded DNA binding (molecular function, GO:0003690)
- dinB: enables, IDA PMID:37683741

glycerol kinase activity (molecular function, GO:0004370)
- glpK: enables, ISS

glycerophosphocholine phosphodiesterase activity (molecular function, GO:0047389)
- UgpQ (Glycerophosphodiester phosphodiesterase): enables, EXP PMID:18214974

glycerophosphodiester phosphodiesterase activity (molecular function, GO:0008889)
- UgpQ: enables, EXP PMID:18214974

glycine-tRNA ligase activity (molecular function, GO:0004820)
- glyQS (Glycine--tRNA ligase): enables, ISS

identical protein binding (molecular function, GO:0042802)
- mscS (Small-conductance mechanosensitive channel): enables, IPI with UniProtKB:Q8R6L9 PMID:23074248

kojibiose phosphorylase activity (molecular function, GO:0033831)
- kojP (Kojibiose phosphorylase): enables, ISS

magnesium ion binding (molecular function, GO:0000287)
- dinB: enables, IDA PMID:37683741

oxidized DNA binding (molecular function, GO:0032356)
- dinB: enables, IDA PMID:37683741

protein dimerization activity (molecular function, GO:0046983)
- glyQS: enables, ISS

reverse gyrase activity (molecular function, GO:0160097)
- rgy: enables, IDA PMID:21318561

zinc ion binding (molecular function, GO:0008270)
- rgy: enables, IMP PMID:21318561
